Organism: Caenorhabditis elegans
Source: Alliance of Genome Resources curated wild-type expression

Genes expressed here (25):
- atg-9 (Autophagy-related protein 9): (Nematoda Life Stage, expression assay) PMID:34799570
- ceh-43 (Homeobox domain-containing protein;Homeobox protein ceh-43): (Nematoda Life Stage, in situ reporter) PMID:11747075
- daf-6 (SSD domain-containing protein): (Nematoda Life Stage, in situ reporter) PMID:19339602
- dop-1 (Dopamine receptor 1): (Nematoda Life Stage, in situ reporter) PMID:14568548; (Nematoda Life Stage, in situ reporter) PMID:15378064
- fbxc-58 (F-box domain-containing protein): (larva Ce, in situ reporter) PMID:30589496
- flp-15 (FMRF-Like Peptide): (Nematoda Life Stage, in situ reporter) PMID:15236235
- kcc-3 (Amino acid permease;Potassium/chloride cotransporter 3): (Nematoda Life Stage, in situ reporter) PMID:27062922
- lin-26 (Transcription factor lin-26): (Nematoda Life Stage, immunohistochemistry) PMID:8787733
- lst-1 (Lateral signaling target 1 protein): (Nematoda Life Stage, in situ reporter) PMID:18629017
- mir-228 (ncRNA): (Nematoda Life Stage, in situ reporter) PMID:18184361
- otub-1 (Ubiquitin thioesterase otubain-like): (Nematoda Life Stage, in situ reporter) PMID:17612406
- plag-15 (PhosphoLipase A2 Group): (all stages Ce, in situ reporter) PMID:34130592
- rdy-2 (MARVEL domain-containing protein): (Nematoda Life Stage, in situ reporter) PMID:17179093
- rnst-2 (Ribonuclease T2 protein rnst-2): (Nematoda Life Stage, in situ reporter) PMID:30102152
- srp-2 (Serpin domain-containing protein): (Nematoda Life Stage, in situ reporter) PMID:14739286
- srr-1 (Serpentine Receptor, class R): (Nematoda Life Stage, in situ reporter) PMID:29293491
- srw-29 (G-protein coupled receptors family 1 profile domain-containing protein): (Nematoda Life Stage, in situ reporter) PMID:24782565
- unc-6 (Netrin unc-6): (Nematoda Life Stage, in situ reporter) PMID:20382828; (Nematoda Life Stage, in situ reporter) PMID:8562088
- unc-71 (Disintegrin and metalloproteinase domain-containing protein unc-71): (Nematoda Life Stage, immunohistochemistry) PMID:8970152
- ver-1 (Protein ver-1): (Nematoda Life Stage, in situ reporter) PMID:12161275
- vha-5 (V-type proton ATPase 116 kDa subunit a 2): (Nematoda Life Stage, in situ reporter) PMID:17179093
- wrk-1 (Ig-like domain-containing protein): (Nematoda Life Stage, in situ reporter) PMID:17027485
- wrt-5 (Warthog protein 5): (Nematoda Life Stage, in situ reporter) PMID:10523520
- wrt-6 (Warthog protein 6 N-product): (Nematoda Life Stage, in situ reporter) PMID:10523520
- ZK262.2 (Fungal lipase-type domain-containing protein): (Nematoda Life Stage, in situ reporter) PMID:11997343

Further genes annotated to more specific terms (77):
- inx-11 (Innexin;Innexin-11)
- vap-1 (SCP domain-containing protein)
- syg-1 (Ig-like domain-containing protein;Synaptogenesis protein syg-1)
- ced-7 (ABC transporter ced-7;ABC transporter domain-containing protein)
- hmit-1.3 (Proton myo-inositol cotransporter hmit-1.3)
- bus-18 (Lysophosphatidylinositol acyltransferase 10)
- dab-1 (PID domain-containing protein)
- nmgp-1 (Neuronal Membrane GlycoProtein)
- rgba-1 (Defensin-like protein)
- pros-1 (Homeobox protein prospero homolog 1)
- pezo-1 (Piezo-type mechanosensitive ion channel component 1)
- trak-1 (HAP1 N-terminal domain-containing protein)
- pps-1 (Sulfate adenylyltransferase)
- hmit-1.2 (Proton myo-inositol cotransporter hmit-1.2)
- spig-11 (DUF19 domain-containing protein)
- F16F9.3 (EF-hand domain-containing protein)
- daf-14 (Smad-related protein daf-14)
- F52E1.2 (C-type lectin domain-containing protein)
- srx-12 (G-protein coupled receptors family 1 profile domain-containing protein)
- F11C7.2 (ShKT domain-containing protein)
- igcm-1 (B-cell receptor CD22-like)
- trxr-1 (Thioredoxin reductase 1;thioredoxin-disulfide reductase)
- unc-9 (Innexin;Innexin unc-9)
- ztf-16 (Zinc finger protein ztf-16)
- cog-1 (Homeobox domain-containing protein)
- pdfr-1 (Calcitonin receptor-like protein 1)
- exc-1 (IRG-type G domain-containing protein)
- aak-2 (5'-AMP-activated protein kinase catalytic subunit alpha-2)
- inx-12 (Innexin-12)
- inx-5 (Innexin-5)
- lit-1 (Serine/threonine kinase NLK)
- spig-9 (Minor capsid protein)
- exc-4 (Chloride intracellular channel exc-4)
- K02E11.4 (DUF4150 domain-containing protein;TransThyretin-Related family domain;uncharacterized protein)
- hlh-29 (BHLH domain-containing protein)
- fshr-1 (G-protein coupled receptors family 1 profile domain-containing protein)
- hlh-17 (Helix-loop-helix protein 17)
- lin-48 (Transcription factor ovo-like homolog lin-48)
- acd-1 (DEgenerin Like)
- mls-2 (Homeobox protein mls-2)
- inx-3 (Innexin-3)
- nhr-67 (Nuclear hormone receptor family member nhr-67)
- R11D1.3 (DUF19 domain-containing protein)
- tbb-4 (Tubulin beta-4 chain)
- pst-1 (Adenosine 3'-phospho 5'-phosphosulfate transporter 1)
- nas-11 (Zinc metalloproteinase nas-11)
- clh-1 (CBS domain-containing protein)
- sma-1 (Spectrin beta chain)
- bgnt-1.1 (I-beta-1,3-N-acetylglucosaminyltransferase)
- igdb-2 (Ig-like and fibronectin type-III domain-containing protein 2)
- sng-1 (Synaptogyrin homolog 1)
- aipr-1 (AIP/AIPL N-terminal FKBP-type PPIase domain-containing protein)
- glt-1 (Excitatory amino acid transporter)
- grl-28 (Ground-like domain-containing protein)
- fig-1 (C6 domain-containing protein;ShKT domain-containing protein)
- dpy-31 (Zinc metalloproteinase dpy-31)
- unc-23 (BAG domain-containing protein)
- unc-73 (CRAL-TRIO domain-containing protein;DH domain-containing protein;Rho guanine nucleotide exchange factor 26;Triple functional domain protein)
- aakg-4 (CBS domain-containing protein)
- toh-1 (Zinc metalloproteinase nas-26)
- ztf-6 (Zinc finger protein ztf-6)
- dpy-14 (Nematode cuticle collagen N-terminal domain-containing protein)
- itx-1 (InTestinal NeureXin-like)
- ptr-10 (SSD domain-containing protein)
- aakg-5 (CBS domain-containing protein)
- nas-31 (Zinc metalloproteinase nas-31)
- lin-29 (C2H2-type domain-containing protein;Zinc finger transcription factor lin-29)
- inx-9 (Innexin)
- srh-270 (Serpentine Receptor, class H)
- ant-1.4 (ADP/ATP translocase)
- nsy-7 (Transcription factor nsy-7)
- nhr-57 (Nuclear hormone receptor family member nhr-57)
- inx-13 (Innexin)
- tba-9 (Tubulin alpha chain)
- mocs-1 (Molybdenum cofactor sulfurase)
- rig-3 (Neuronal immunoglobulin domain-containing protein rig-3)
- F25H8.21 (ncRNA)

Structure: neuronal sheath cell
a structural (glial) cell which forms an specialized environment surrounding the sensory ending(s) of one or more neurons; sometimes accompanied by a more distal socket cell.  In early development of the sensory nerves and of the nerve ring some sheath cells (cephalics and labials) may also provide a substrate for axon guidance
Identifier: WBbt:0005811
Parent terms: is a interfacial epithelial cell; is a accessory cell
Child terms with annotated genes: amphid sheath cell (53); phasmid sheath cell (32); cephalic sheath cell (16); ADE sheath cell (1); IL sheath cell (5); OL sheath cell (5); PDE sheath cell (2)
